Gene list: mitochondrial fusion
Species: Homo sapiens
Database: Harmonizome dataset GO Biological Process Annotations 2015
Description: Merging of two or more mitochondria within a cell to form a single compartment. (Gene Ontology, GO_0008053)
Link: http://amigo.geneontology.org/amigo/term/GO:0008053
Set type: biological process

Genes (15):
AFG3L2, BAK1, BAX, CHCHD3, FIS1, GDAP1, MFF, MFN1, MFN2, MIEF1, MIEF2, OPA1, PLD6, STOML2, USP30
